Aquipseudomonas alcaligenes: curated Gene Ontology annotations
Source: UniProt-GOA
Evidence codes: EXP inferred from experiment

gentisate 1,2-dioxygenase activity (molecular function, GO:0047922)
- xlnE (Gentisate 1,2 dioxygenase 1): enables, EXP PMID:10049846; enables, EXP PMID:16237038
- hbzE (Gentisate 1,2 dioxygenase 2): enables, EXP PMID:17720458

maleylpyruvate hydrolase activity (molecular function, GO:0102054)
- hbzF (Maleylpyruvate hydrolase): enables, EXP PMID:23204427; enables, EXP PMID:7400101
